conversion of methionyl-tRNA to N-formyl-methionyl-tRNA
Schizosaccharomyces pombe, Gene Ontology annotations

The modification process that results in the conversion of methionine charged on a tRNA(fMet) to N-formyl-methionine-tRNA(fMet).

Identifier: GO:0071951
Parent terms: is a charged-tRNA amino acid modification
Aspect: biological process
Evidence codes: IBA biological aspect of ancestor

Genes annotated directly (1):
- fmt1 (methionyl-tRNA formyltransferase Fmt1): involved in, IBA
